GO term: gonadotropin secretion
Species: Bos taurus
Database: Gene Ontology annotations
Description: The regulated release of a gonadotropin, any hormone that stimulates the gonads, especially follicle-stimulating hormone and luteinizing hormone.
Identifier: GO:0032274
Synonyms: gonadotrophin secretion
Parent terms: is a hormone secretion
Aspect: biological process
Evidence codes: IEA electronic annotation

Genes annotated directly (1):
- NIBAN2 (niban apoptosis regulator 2): involved in, IEA
